Set: DLGAP1-AS3
Species: Homo sapiens
Database: Enrichr library lncHUB lncRNA Co-Expression
Set type: genes whose expression correlates most with the named gene across public RNA-seq samples
Resource: https://amp.pharm.mssm.edu/lnchub/

Genes (100):
- ACAD10 (acyl-CoA dehydrogenase family member 10)
- ADGRG3 (adhesion G protein-coupled receptor G3)
- ANKS3 (ankyrin repeat and sterile alpha motif domain containing 3)
- ANXA13 (annexin A13)
- ASPHD1 (aspartate beta-hydroxylase domain containing 1)
- BICC1 (BicC family RNA binding protein 1)
- C9orf57 (chromosome 9 open reading frame 57)
- CCDC198 (coiled-coil domain containing 198)
- CCDC57 (coiled-coil domain containing 57)
- CCNL2 (cyclin L2)
- CD300LB (CD300 molecule like family member b)
- CDH6 (cadherin 6)
- CEP95 (centrosomal protein 95)
- CLDN2 (claudin 2)
- CLRN2 (clarin 2)
- CRISP1 (cysteine rich secretory protein 1)
- CYBC1 (cytochrome b-245 chaperone 1)
- CYP4F8 (cytochrome P450 family 4 subfamily F member 8)
- CYREN (cell cycle regulator of NHEJ)
- DCANP1 (dendritic cell associated nuclear protein 1)
- DCDC2 (doublecortin domain containing 2)
- EDDM3A (epididymal protein 3A)
- ENTREP2 (endosomal transmembrane epsin interactor 2)
- GDF7 (growth differentiation factor 7)
- GGT1 (gamma-glutamyltransferase 1)
- GGTLC2 (gamma-glutamyltransferase light chain 2)
- GRXCR1 (glutaredoxin and cysteine rich domain containing 1)
- HNF1B (HNF1 homeobox B)
- HOXA6 (homeobox A6)
- HYI (hydroxypyruvate isomerase (putative))
- IRF5 (interferon regulatory factor 5)
- KAT2A (lysine acetyltransferase 2A)
- KIF12 (kinesin family member 12)
- KIR3DL1 (killer cell immunoglobulin like receptor, three Ig domains and long cytoplasmic tail 1)
- L3MBTL1 (L3MBTL histone methyl-lysine binding protein 1)
- LRRC37A3 (leucine rich repeat containing 37 member A3)
- LYG1 (lysozyme g1)
- MOS (MOS proto-oncogene, serine/threonine kinase)
- MS4A13 (membrane spanning 4-domains A13)
- MSH5 (mutS homolog 5)
- MSH5-SAPCD1 (MSH5-SAPCD1 readthrough (NMD candidate))
- NEURL3 (neuralized E3 ubiquitin protein ligase 3)
- NEUROD1 (neuronal differentiation 1)
- NNMT (nicotinamide N-methyltransferase)
- NPIPB12 (nuclear pore complex interacting protein family member B12)
- NPIPB13 (nuclear pore complex interacting protein family, member B13)
- NPIPB2 (nuclear pore complex interacting protein family member B2)
- NPIPB3 (nuclear pore complex interacting protein family member B3)
- NPIPB4 (nuclear pore complex interacting protein family member B4)
- OR5BS1 (olfactory receptor family 5 subfamily BS member 1)
- OR5D18 (olfactory receptor family 5 subfamily D member 18)
- OTULINL (OTU deubiquitinase with linear linkage specificity like)
- PABPC1L (poly(A) binding protein cytoplasmic 1 like)
- PAGE3 (PAGE family member 3)
- PALM3 (paralemmin 3)
- PATE1 (prostate and testis expressed 1)
- PATE2 (prostate and testis expressed 2)
- PATE3 (prostate and testis expressed 3)
- PATE4 (prostate and testis expressed 4)
- PDZK1IP1 (PDZK1 interacting protein 1)
- POLG2 (DNA polymerase gamma 2, accessory subunit)
- PROCA1 (protein interacting with cyclin A1)
- RAB44 (RAB44, member RAS oncogene family)
- RAD21L1 (RAD21 cohesin complex component like 1)
- RALBP1 (ralA binding protein 1)
- RARRES1 (retinoic acid receptor responder 1)
- RNASE2 (ribonuclease A family member 2)
- RSKR (ribosomal protein S6 kinase related)
- SAPCD1 (suppressor APC domain containing 1)
- SCTR (secretin receptor)
- SEMG1 (semenogelin 1)
- SEMG2 (semenogelin 2)
- SIRPD (signal regulatory protein delta)
- SLFNL1 (schlafen like 1)
- SMIM32 (small integral membrane protein 32)
- SNPH (syntaphilin)
- SPINK2 (serine peptidase inhibitor Kazal type 2)
- SPNS3 (SPNS lysolipid transporter 3, sphingosine-1-phosphate (putative))
- SPP1 (secreted phosphoprotein 1)
- SPX (spexin hormone)
- SRGN (serglycin)
- SZT2 (SZT2 subunit of KICSTOR complex)
- TASL (TLR adaptor interacting with endolysosomal SLC15A4)
- TBC1D3 (TBC1 domain family member 3)
- TBC1D3C (TBC1 domain family member 3C)
- TBC1D3F (TBC1 domain family member 3F)
- TBC1D3H (TBC1 domain family member 3H)
- TBC1D3I (TBC1 domain family member 3I)
- TBC1D3K (TBC1 domain family member 3K)
- TBC1D3L (TBC1 domain family member 3L)
- TEPSIN (TEPSIN adaptor related protein complex 4 accessory protein)
- TEX13A (testis expressed 13A)
- TIFAB (TIFA inhibitor)
- TMEM74B (transmembrane protein 74B)
- TMUB2 (transmembrane and ubiquitin like domain containing 2)
- TRABD2B (TraB domain containing 2B)
- TRIM38 (tripartite motif containing 38)
- TRIM52 (tripartite motif containing 52)
- TTLL3 (tubulin tyrosine ligase like 3)
- WDR27 (WD repeat domain 27)
